Organism: Drosophila melanogaster
Source: Gene Ontology annotations
Aspect: biological process
Evidence codes: IGI genetic interaction

Genes annotated directly (1):
- yin (yin): involved in, IGI with UniProtKB:Q9HC29 PMID:20406817

Further genes annotated to more specific terms (2):
CG2930, CG9444

GO term: dipeptide transmembrane transport
The directed movement of a dipeptide across a membrane by means of some agent such as a transporter or pore. A dipeptide is a combination of two amino acids linked together by a peptide (-CO-NH-) bond.
Identifier: GO:0035442
Synonyms: dipeptide membrane transport
Parent terms: is a oligopeptide transmembrane transport; is a dipeptide transport
Child terms with annotated genes: dipeptide import across plasma membrane (3)
